Compound: PD228894
Species: Homo sapiens
Database: Probes & Drugs

Targets (7):
- MAPT (microtubule associated protein tau): biochemical pActivity 5.4
- HTT (huntingtin): biochemical pActivity 5.4
- CYP2C9 (cytochrome P450 family 2 subfamily C member 9): biochemical pActivity 5.4
- ALDH1A1 (aldehyde dehydrogenase 1 family member A1): biochemical pActivity 5.6
- RORC (RAR related orphan receptor C): biochemical pActivity 5.0
- CYP3A4 (cytochrome P450 family 3 subfamily A member 4): biochemical pActivity 5.5
- CYP2C19 (cytochrome P450 family 2 subfamily C member 19): biochemical pActivity 5.65
